PD226192
Homo sapiens, Probes & Drugs

Targets (5):
- RAB9A (RAB9A, member RAS oncogene family): biochemical pActivity 5.7
- MAPT (microtubule associated protein tau): biochemical pActivity 4.65
- GFER (growth factor, augmenter of liver regeneration): biochemical pActivity 6.29
- NPC1 (NPC intracellular cholesterol transporter 1): biochemical pActivity 5.65
- SMN1 (survival of motor neuron 1, telomeric): biochemical pActivity 4.95
